normal pressure hydrocephalus
Mus musculus, Alliance of Genome Resources disease annotations

A communicating hydrocephalus characterized by normal cerebrospinal fluid pressure, gait instability, cognitive decline, and impaired bladder control. Onset is usually in late adulthood.

Identifier: DOID:1572
Synonyms: Hakim's syndrome; Hakim syndrome; low pressure hydrocephalus; NPH; NPH (normal pressure hydrocephalus)
Parent terms: is a hydrocephalus; is a communicating hydrocephalus
Child terms with annotated genes: normal pressure hydrocephalus 1 (1)
Evidence codes: TAS traceable author statement

Associated genes (4):
- Ak9 (adenylate kinase 9): implicated, TAS (Ak9<em1Mdj>) PMID:38100419
- Cfap43 (cilia and flagella associated protein 43): implicated, TAS (Cfap43<em1Sono>) PMID:31004071
- Cwh43 (cell wall biogenesis 43 C-terminal homolog): implicated, TAS (Cwh43<em1Mdj>) PMID:33459505; TAS PMID:33459505
- p23-ST1: implicated, TAS (p23-ST1) PMID:19924295
